# diabetic polyneuropathy

Organism: Rattus norvegicus
Source: Alliance of Genome Resources disease annotations
Evidence codes: IEA electronic annotation

Associated genes (1):
- Ager (advanced glycosylation end product-specific receptor): marker via orthology, IEA based on AGER (Hsa)

Identifier: DOID:12785
Synonyms: diabetes mellitus with polyneuropathy; polyneuropathy in diabetes
Parent terms: is a diabetic neuropathy
